West Nile fever
Mus musculus, miEAA, MNDR mature

microRNAs (135):
mmu-miR-878-3p, mmu-miR-101a-3p, mmu-let-7i-5p, mmu-miR-133a-5p, mmu-let-7a-5p, mmu-miR-452-5p, mmu-miR-574-3p, mmu-miR-141-5p, mmu-miR-132-3p, mmu-miR-20a-5p, mmu-miR-374b-5p, mmu-miR-208a-3p, mmu-miR-1938, mmu-miR-142a-5p, mmu-miR-129-5p, mmu-miR-212-3p, mmu-miR-31-5p, mmu-miR-466d-5p, mmu-miR-292a-3p, mmu-miR-673-5p, mmu-miR-678, mmu-miR-148a-3p, mmu-miR-184-3p, mmu-miR-217-5p, mmu-miR-449a-5p,
mmu-miR-101b-3p, mmu-miR-29c-3p, mmu-miR-21a-3p, mmu-miR-149-5p, mmu-miR-18a-5p, mmu-miR-181a-2-3p, mmu-miR-708-5p, mmu-miR-291a-5p, mmu-miR-693-5p, mmu-miR-375-3p, mmu-miR-191-5p, mmu-miR-378a-3p, mmu-miR-470-3p, mmu-miR-32-5p, mmu-miR-202-3p, mmu-miR-322-5p, mmu-miR-687, mmu-miR-30b-5p, mmu-miR-96-5p, mmu-miR-327, mmu-miR-219a-5p, mmu-miR-500-3p, mmu-miR-128-3p, mmu-miR-296-3p, mmu-miR-1900,
mmu-miR-122-5p, mmu-miR-546, mmu-miR-429-3p, mmu-miR-7a-5p, mmu-miR-222-3p, mmu-miR-153-3p, mmu-miR-879-5p, mmu-miR-183-3p, mmu-miR-381-3p, mmu-miR-195a-5p, mmu-miR-471-5p, mmu-miR-196a-2-3p, mmu-miR-9-3p, mmu-miR-27b-3p, mmu-miR-135a-5p, mmu-miR-133b-3p, mmu-miR-188-5p, mmu-miR-503-5p, mmu-miR-106b-5p, mmu-miR-155-5p, mmu-miR-300-3p, mmu-miR-449c-5p, mmu-miR-130b-3p, mmu-miR-465a-3p, mmu-miR-877-5p,
mmu-miR-181c-5p, mmu-miR-98-5p, mmu-let-7e-5p, mmu-miR-693-3p, mmu-miR-200c-5p, mmu-miR-683, mmu-miR-370-3p, mmu-miR-449b, mmu-miR-425-5p, mmu-miR-770-3p, mmu-miR-151-3p, mmu-miR-152-3p, mmu-miR-671-3p, mmu-let-7g-5p, mmu-miR-106a-5p, mmu-miR-679-5p, mmu-miR-145a-3p, mmu-miR-221-3p, mmu-miR-125a-3p, mmu-miR-672-5p, mmu-miR-470-5p, mmu-miR-200c-3p, mmu-miR-196a-5p, mmu-miR-295-5p, mmu-miR-466f-3p,
mmu-miR-467a-3p, mmu-miR-142a-3p, mmu-miR-574-5p, mmu-miR-19a-3p, mmu-miR-20b-5p, mmu-miR-675-5p, mmu-miR-183-5p, mmu-miR-302b-3p, mmu-miR-1b-5p, mmu-miR-103-3p, mmu-miR-30e-5p, mmu-miR-465a-5p, mmu-miR-293-3p, mmu-miR-193a-3p, mmu-miR-423-5p, mmu-miR-380-5p, mmu-miR-1187, mmu-miR-30c-1-3p, mmu-miR-654-5p, mmu-miR-590-5p, mmu-miR-466g, mmu-miR-335-3p, mmu-miR-151-5p, mmu-miR-100-5p, mmu-miR-200a-5p,
mmu-miR-30a-5p, mmu-miR-138-5p, mmu-miR-324-5p, mmu-miR-201-5p, mmu-miR-200b-5p, mmu-let-7c-5p, mmu-miR-210-3p, mmu-miR-141-3p, mmu-miR-298-5p, mmu-miR-99a-5p
